Organism: Homo sapiens
Source: Harmonizome dataset HMDB Metabolites of Enzymes
Set type: metabolite
Association: protein-metabolite associations by manual literature curation
Measurement: association by literature curation

Genes (34):
- APOA1 (apolipoprotein A1)
- APOA4 (apolipoprotein A4)
- APOA5 (apolipoprotein A5)
- APOB (apolipoprotein B)
- APOC3 (apolipoprotein C3)
- APOE (apolipoprotein E)
- CD36 (CD36 molecule (CD36 blood group))
- CEL (carboxyl ester lipase)
- CES1 (carboxylesterase 1)
- CETP (cholesteryl ester transfer protein)
- CPT1A (carnitine palmitoyltransferase 1A)
- CPT1B (carnitine palmitoyltransferase 1B)
- CPT2 (carnitine palmitoyltransferase 2)
- DGAT1 (diacylglycerol O-acyltransferase 1)
- DGAT2 (diacylglycerol O-acyltransferase 2)
- LIPA (lipase A, lysosomal acid type)
- LIPC (lipase C, hepatic type)
- LIPE (lipase E, hormone sensitive type)
- LIPF (lipase F, gastric type)
- LIPG (lipase G, endothelial type)
- LPL (lipoprotein lipase)
- MGLL (monoglyceride lipase)
- MOGAT1 (monoacylglycerol O-acyltransferase 1)
- MOGAT2 (monoacylglycerol O-acyltransferase 2)
- MOGAT3 (monoacylglycerol O-acyltransferase 3)
- MTTP (microsomal triglyceride transfer protein)
- P4HB (prolyl 4-hydroxylase subunit beta)
- PLB1 (phospholipase B1)
- PNLIP (pancreatic lipase)
- PNLIPRP1 (pancreatic lipase related protein 1)
- PNLIPRP2 (pancreatic lipase related protein 2 (gene/pseudogene))
- PNPLA3 (patatin like domain 3, 1-acylglycerol-3-phosphate O-acyltransferase)
- PNPLA4 (patatin like domain 4, phospholipase and triacylglycerol lipase)
- SLC27A1 (solute carrier family 27 member 1)

Gene set: TG(20:3(5Z,8Z,11Z)/22:5(7Z,10Z,13Z,16Z,19Z)/22:5(7Z,10Z,13Z,16Z,19Z))
Link: http://www.hmdb.ca/metabolites/HMDB51370
